Klippel-Feil syndrome 2
Homo sapiens, Rat Genome Database disease ontology annotations

A Klippel-Feil syndrome that has material basis in homozygous mutation in the MEOX1 gene on chromosome 17q21.

Identifier: DOID:0080590
Synonyms: KFS2; Klippel-Feil syndrome 2, autosomal recessive; MEOX1-RELATED CONDITION
Parent terms: is a autosomal recessive disease; is a Klippel-Feil syndrome
Evidence codes: IAGP association of genotype and phenotype

Genes annotated directly (1):
- MEOX1 (mesenchyme homeobox 1): IAGP from ClinVar; IAGP from OMIM; IAGP from ClinVar PMID:25741868; 1 more
